Organism: Homo sapiens
Source: Harmonizome dataset GAD Gene-Disease Associations
Set type: disease
Association: gene-disease associations curated from genetic association studies
Measurement: genetic association by data aggregation from genome-wide association and other genetic association studies

Genes (10):
- ARL14 (ARF like GTPase 14)
- BTNL2 (butyrophilin like 2)
- HLA-DPB1 (major histocompatibility complex, class II, DP beta 1)
- HLA-DQB1 (major histocompatibility complex, class II, DQ beta 1)
- IKZF3 (IKAROS family zinc finger 3)
- IL12A (interleukin 12A)
- IL12RB2 (interleukin 12 receptor subunit beta 2)
- MBL2 (mannose binding lectin 2)
- TSBP1 (testis expressed basic protein 1)
- VDR (vitamin D receptor)

Gene list: primary biliary cirrhosis
A liver cirrhosis characterized by chronic and slow progressive destruction of intrahepatic bile ducts. (Human Disease Ontology, DOID_12236)
